GO term: mismatch repair
Species: Escherichia coli K-12
Database: Gene Ontology annotations
Description: A system for the correction of errors in which an incorrect base, which cannot form hydrogen bonds with the corresponding base in the parent strand, is incorporated into the daughter strand. The mismatch repair system promotes genomic fidelity by repairing base-base mismatches, insertion-deletion loops and heterologies generated during DNA replication and recombination.
Identifier: GO:0006298
Synonyms: MMR
Parent terms: is a DNA repair
Child terms with annotated genes: mismatch repair involved in maintenance of fidelity involved in DNA-dependent DNA replication (3)
Aspect: biological process
Evidence codes: EXP inferred from experiment; IBA biological aspect of ancestor; IDA direct assay; IEA electronic annotation; IMP mutant phenotype; TAS traceable author statement

Genes annotated directly (11):
- uvrD (DNA helicase II): acts upstream of or within, EXP PMID:6308634; IMP PMID:6308634
- xseB (exodeoxyribonuclease VII subunit XseB): involved in, IDA PMID:10986118
- xseA (exodeoxyribonuclease VII subunit XseA): involved in, IDA PMID:10986118
- mutY (adenine DNA glycosylase): involved in, IBA
- vsr (DNA mismatch endonuclease Vsr): acts upstream of or within, IDA PMID:1944537 | involved in, IEA
- mutS (DNA mismatch repair protein MutS): involved in, IDA PMID:14634210; IDA PMID:1651234; IDA PMID:2665076; IMP PMID:6987663; 2 more
- mutL (DNA mismatch repair protein MutL): involved in, IDA PMID:2665076; IMP PMID:6987663; IEA; IBA
- dam (DNA adenine methyltransferase): acts upstream of or within, IMP PMID:6225697; IDA PMID:6308634; EXP PMID:6987663 | involved in, IBA
- ssb (ssDNA-binding protein): involved in, TAS PMID:2087220
- mutH (DNA mismatch repair protein MutH): involved in, IDA PMID:12606120; IDA PMID:2665076; IMP PMID:6987663; IEA
- exoX (exonuclease X): acts upstream of or within, IDA PMID:10514496

Complexes and other annotated entities (2):
- Exodeoxyribonuclease VII complex: involved in, IDA PMID:10986118
- MutS DNA mismatch repair complex: involved in, IDA PMID:1651234

Further genes annotated to more specific terms (1):
- rnhB (RNase HII)
